Organism: Homo sapiens
Source: miEAA, miRPathDB GO Biological process mature

microRNAs (25):
hsa-miR-125b-5p, hsa-miR-126-3p, hsa-miR-135a-5p, hsa-miR-140-5p, hsa-miR-145-5p, hsa-miR-184, hsa-miR-196b-5p, hsa-miR-199a-3p, hsa-miR-199a-5p, hsa-miR-199b-5p, hsa-miR-200c-3p, hsa-miR-206, hsa-miR-21-5p, hsa-miR-215-5p, hsa-miR-29a-3p, hsa-miR-29b-3p, hsa-miR-302b-5p, hsa-miR-302d-5p, hsa-miR-34a-3p, hsa-miR-34a-5p, hsa-miR-34c-5p, hsa-miR-451a, hsa-miR-487b-3p, hsa-miR-574-3p, hsa-miR-630

microRNA set: nephron development
